Organism: Homo sapiens
Source: Harmonizome dataset GeneRIF Biological Term Annotations
Set type: biological term
Association: gene-biological term associations from literature-supported statements describing functions of genes
Measurement: association by literature curation

Genes (13):
- HOXD13 (homeobox D13)
- PTHLH (parathyroid hormone like hormone)
- BMPR1B (bone morphogenetic protein receptor type 1B)
- CHSY1 (chondroitin sulfate synthase 1)
- BBS4 (Bardet-Biedl syndrome 4)
- BMP2 (bone morphogenetic protein 2)
- RUNX2 (RUNX family transcription factor 2)
- GDF5 (growth differentiation factor 5)
- NOG (noggin)
- ROR2 (ROR family WNT receptor 2)
- IHH (Indian hedgehog signaling molecule)
- COL1A2 (collagen type I alpha 2 chain)
- HDAC4 (histone deacetylase 4)

Set: brachydactyly
A bone development disease characterized by short fingers and toes. (Human Disease Ontology, DOID_0050581)
